Organism: Schizosaccharomyces pombe
Source: PomBase single-locus phenotype annotations

Genes whose perturbation gives this phenotype (14):
- cdc20 (DNA polymerase epsilon catalytic subunit Cdc20): cdc20-D276A,E278A (amino_acid_mutation, Not assayed or wild type, cell growth assay) PMID:34228709
- eaf1 (RNA polymerase II transcription elongation factor Eaf1): eaf1delta (deletion, cell growth assay) PMID:29032152; eaf1(158-251) (partial_amino_acid_deletion, Not assayed or wild type, cell growth assay) PMID:29032152
- ell1 (RNA polymerase II transcription elongation factor Ell1): ell1-1-353 (partial_amino_acid_deletion, Not assayed or wild type, cell growth assay) PMID:29043956
- eso1 (mitotic cohesin N-acetyltransferase/DNA polymerase eta Eso1 fusion protein): eso1-G799D (amino_acid_mutation, Not assayed or wild type, microscopy) PMID:10779336
- hrq1 (RecQ type DNA helicase Hrq1): hrq1delta (deletion, competitive growth assay) PMID:30148840
- mus81 (Holliday junction resolvase subunit Mus81): mus81-H189A,K192A (amino_acid_mutation, Not assayed or wild type, cell growth assay) PMID:23982516; mus81-R113A,K114A,R115A,K116A (amino_acid_mutation, Not assayed or wild type, cell growth assay) PMID:23982516
- nse1 (Smc5-6 complex ubiquitin-protein ligase E3 subunit Nse1): nse1-C199S (amino_acid_mutation, Not assayed or wild type, cell growth assay) PMID:21976700; nse1-C216S (amino_acid_mutation, Not assayed or wild type, cell growth assay) PMID:21976700
- pnk1 (DNA kinase/phosphatase Pnk1): pnk1delta (deletion, cell growth assay) PMID:11729194
- pso2 (DNA 5' exonuclease): pso2delta (deletion, competitive growth assay) PMID:30148840
- rpb9 (DNA-directed RNA polymerase II core subunit Rpb9): rpb9-1-74 (partial_amino_acid_deletion, Not assayed or wild type, cell growth assay) PMID:33775921
- rrp1 (ATP-dependent DNA helicase): rrp1delta (deletion, cell growth assay) PMID:19185548
- rrp2 (DNA translocase/ SUMO-targeted ubiquitin ligase E3): rrp2delta (deletion, cell growth assay) PMID:19185548
- ubp12 (CSN-associated deubiquitinating enzyme Ubp12): ubp12-NES (fusion_or_chimera, Not assayed or wild type, cell growth assay) PMID:27151298
- ubp2 (ubiquitin hydrolase Ubp2): ubp2delta (deletion, cell growth assay) PMID:27151298

Phenotype: normal growth on 4-nitroquinoline N-oxide
A phenotype in which vegetative cell population growth is normal (i.e. indistinguishable from wild type) in a medium containing 4-nitroquinoline N-oxide.
Identifier: FYPO:0001689
Synonyms: normal cell population growth in presence of 4-nitroquinoline N-oxide; normal cell population growth on 4-nitroquinoline N-oxide; normal cell population growth on 4-NQO; normal cell population growth on 4NQO; normal vegetative cell population growth on 4-nitroquinoline N-oxide
Parent terms: is a normal vegetative cell population growth
